Organism: Homo sapiens
Source: Enrichr library Orphanet Augmented 2021
Set type: genes associated with a disease
Resource: http://www.orphadata.org/

Genes (105):
- CNFN (cornifelin)
- CRNN (cornulin)
- NEU2 (neuraminidase 2)
- CALML3 (calmodulin like 3)
- IL38 (interleukin 38)
- IVL (involucrin)
- LCE1A (late cornified envelope 1A)
- CALML5 (calmodulin like 5)
- KRT6C (keratin 6C)
- CARD18 (caspase recruitment domain family member 18)
- GJB5 (gap junction protein beta 5)
- CRCT1 (cysteine rich C-terminal 1)
- FRG2HP (FSHD region gene 2 family member H, pseudogene)
- KLK9 (kallikrein related peptidase 9)
- ALOXE3 (arachidonate epidermal lipoxygenase 3)
- SLC39A2 (solute carrier family 39 member 2)
- LGALS7 (galectin 7)
- LCE2B (late cornified envelope 2B)
- KRT78 (keratin 78)
- SLURP1 (secreted LY6/PLAUR domain containing 1)
- KLK5 (kallikrein related peptidase 5)
- KRT6A (keratin 6A)
- DSG1 (desmoglein 1)
- IL36RN (interleukin 36 receptor antagonist)
- LORICRIN (loricrin cornified envelope precursor protein)
- BNIPL (BCL2 interacting protein like)
- LY6G6C (lymphocyte antigen 6 family member G6C)
- LCE2C (late cornified envelope 2C)
- LCE1E (late cornified envelope 1E)
- SPRR4 (small proline rich protein 4)
- IGFL1 (IGF like family member 1)
- GPR87 (G protein-coupled receptor 87)
- SPRR1B (small proline rich protein 1B)
- FAM25BP (family with sequence similarity 25 member B, pseudogene)
- SERPINB13 (serpin family B member 13)
- LY6D (lymphocyte antigen 6 family member D)
- FOXN1 (forkhead box N1)
- LCE3E (late cornified envelope 3E)
- ABCA12 (ATP binding cassette subfamily A member 12)
- SPRR2A (small proline rich protein 2A)
- SERPINB12 (serpin family B member 12)
- DSC1 (desmocollin 1)
- KLK8 (kallikrein related peptidase 8)
- ALDH3B2 (aldehyde dehydrogenase 3 family member B2)
- SBSN (suprabasin)
- CYP4F22 (cytochrome P450 family 4 subfamily F member 22)
- FAM25G (family with sequence similarity 25 member G)
- WFDC5 (WAP four-disulfide core domain 5)
- PGLYRP3 (peptidoglycan recognition protein 3)
- SACK1C (scaffolding CK1 anchoring protein C)
- IL36G (interleukin 36 gamma)
- LCE5A (late cornified envelope 5A)
- FAM25C (family with sequence similarity 25 member C)
- SERPINB5 (serpin family B member 5)
- LCE1F (late cornified envelope 1F)
- GJB4 (gap junction protein beta 4)
- PLA2G2F (phospholipase A2 group IIF)
- CRYBG2 (crystallin beta-gamma domain containing 2)
- RPTN (repetin)
- CERS3 (ceramide synthase 3)
- ADGRF4 (adhesion G protein-coupled receptor F4)
- LCE1B (late cornified envelope 1B)
- KRT6B (keratin 6B)
- LCE6A (late cornified envelope 6A)
- NIPAL4 (NIPA like domain containing 4)
- LGALS7B (galectin 7B)
- KRT2 (keratin 2)
- KRT16P6 (keratin 16 pseudogene 6)
- FAM25A (family with sequence similarity 25 member A)
- CDSN (corneodesmosin)
- KPRP (keratinocyte proline rich protein)
- LIPK (lipase family member K)
- SFN (stratifin)
- GJB3 (gap junction protein beta 3)
- LCE3D (late cornified envelope 3D)
- PGLYRP4 (peptidoglycan recognition protein 4)
- KRT77 (keratin 77)
- PLA2G4E (phospholipase A2 group IVE)
- SPRR2G (small proline rich protein 2G)
- SPRR2D (small proline rich protein 2D)
- LCE1D (late cornified envelope 1D)
- BPIFC (BPI fold containing family C)
- SPRR1A (small proline rich protein 1A)
- ALOX12B (arachidonate 12-lipoxygenase, 12R type)
- SCEL (sciellin)
- SULT2B1 (sulfotransferase family 2B member 1)
- LYPD3 (LY6/PLAUR domain containing 3)
- KRT14 (keratin 14)
- SPRR2B (small proline rich protein 2B)
- S100A7 (S100 calcium binding protein A7)
- GRHL3 (grainyhead like transcription factor 3)
- PNLIPRP3 (pancreatic lipase related protein 3)
- SPRR2E (small proline rich protein 2E)
- KRT5 (keratin 5)
- KPLCE (KPRP N-terminal and LCE C-terminal like protein)
- LIPN (lipase family member N)
- SDR9C7 (short chain dehydrogenase/reductase family 9C member 7)
- LCE1C (late cornified envelope 1C)
- KRTDAP (keratinocyte differentiation associated protein)
- RNASE7 (ribonuclease A family member 7)
- TRIM29 (tripartite motif containing 29)
- LCE2D (late cornified envelope 2D)
- TGM1 (transglutaminase 1)
- KRT16 (keratin 16)
- RNF225 (ring finger protein 225)

Gene set: Lamellar ichthyosis ORPHA:313
